AP-3 adaptor complex
Macaca mulatta, Gene Ontology annotations

A heterotetrameric AP-type membrane coat adaptor complex that consists of beta3, delta, mu3 and sigma3 subunits and is found associated with endosomal membranes. AP-3 does not appear to associate with clathrin in all organisms. In at least humans, the AP-3 complex can be heterogeneric due to the existence of multiple subunit isoforms encoded by different genes (beta3A and beta3B, mu3A and mu3B, and sigma3A and sigma3B).

Identifier: GO:0030123
Parent terms: is a AP-type membrane coat adaptor complex
Aspect: cellular component
Evidence codes: IBA biological aspect of ancestor; IEA electronic annotation

Genes annotated directly (7):
- AP3S1 (adaptor related protein complex 3 subunit sigma 1): part of, IEA
- AP3S2 (adaptor related protein complex 3 subunit sigma 2): part of, IEA
- AP3B2 (adaptor related protein complex 3 subunit beta 2): part of, IEA; IBA
- AP3M1 (adaptor related protein complex 3 subunit mu 1): part of, IBA
- AP3B1 (adaptor related protein complex 3 subunit beta 1): part of, IEA; IBA
- AP3D1 (adaptor related protein complex 3 subunit delta 1): part of, IEA; IBA
- AP3M2 (adaptor related protein complex 3 subunit mu 2): part of, IBA

Genes annotated directly: colocalizes with, IEA (5):
- VPS11 (VPS11 core subunit of CORVET and HOPS complexes)
- VPS18 (VPS18 core subunit of CORVET and HOPS complexes)
- VPS33A (VPS33A core subunit of CORVET and HOPS complexes)
- VPS39 (VPS39 subunit of HOPS complex)
- VPS41 (VPS41 subunit of HOPS complex)
